amelogenesis imperfecta type 1A
Mus musculus, Alliance of Genome Resources disease annotations

An amelogenesis imperfecta that has material basis in heterozygous mutation in the beta-3 laminin gene (LAMB3) on chromosome 1q32.

Identifier: DOID:0110054
Synonyms: AI1A; AMELOGENESIS IMPERFECTA, HYPOPLASTIC TYPE IA; amelogenesis imperfecta, local hypoplastic form; AMELOGENESIS IMPERFECTA, TYPE IA; generalized microdontia; Hypoplastic type amelogenesis imperfecta
Parent terms: is a autosomal dominant disease; is a amelogenesis imperfecta
Evidence codes: IEA electronic annotation

Associated genes (1):
- Lamb3 (laminin, beta 3): implicated via orthology, IEA based on LAMB3 (Hsa)
